# PMC4404138-pone.0124462.s003.xlsx-Sheet1-Genes Affected In The MHC-CELF Severe Line MHC-CELF -10 CEBPD

Organism: Homo sapiens
Source: Enrichr library Rummagene transcription factors
Set type: gene sets mined from supplementary tables of open-access papers
Resource: https://rummagene.com/

Genes (136):
CKB, NUPR1, MYL9, OLFML3, GPR22, COL1A1, APBB1, AHNAK2, TPM2, PI16, SYPL2, RAB15, HMGN3, LGALS3, NPPB, DGAT2, ANO10, S100A11, LGALS4, LAMB3, MAGIX, PCOLCE, SNAI3, TNFRSF12A, BGN,
LRTM1, ACOT2, NCAM1, SLITRK4, DECR1, PAH, TMOD4, F2R, GPT, ECM1, ECI1, DDAH1, TMEM119, RPL3L, CYB5R3, SERPINE2, FXYD6P3, MYL1, NPC1, RBFOX1, MFAP4, SCX, ID1, EDN1, FXYD6,
ACTA1, FNDC5, PPP1R1A, PVALB, HOPX, MGP, DUSP23, PTN, NMRK2, TBC1D10C, GADD45G, GZMM, ALDH1A1, ITGBL1, SCN4B, SUN3, CTSK, MEOX1, RBP1, TIMP1, MFAP5, ADAMTSL2, ADAMTS2, MMP15, FKBP4,
CARHSP1, FBN1, DUSP26, ACOT1, GPX3, GDF15, GSTK1, XIRP2, C4A, PLVAP, CCN5, FBLN2, RETSAT, VGLL2, CES3, NOX4, SLC22A1, RCAN1, KCNV2, IFT81, MYH7, COL8A1, DHRS7C, FBP2, RXRG,
PDE1B, RASL11B, CRLF1, UCHL1, ACTA2, ENO2, YIPF7, TGFB2, TMEM176B, KRT18, CIB3, TGFB3, EGR1, COMP, PEA15, WHRN, SERPINF1, ANXA3, FHL1, CHODL, COL18A1, TNNT1, HAMP, TSPO, LOXL1,
C4B_2, ACTN1, CCN2, PHLDA1, TTLL1, P3H2, SYNPO, C4B, SLC13A4, SPARC, EGR3

Study: PMC4404138
